Organism: Bos taurus
Source: Gene Ontology annotations
Aspect: biological process
Evidence codes: IEA electronic annotation

Genes annotated directly (1):
- PTPRE (protein tyrosine phosphatase receptor type E): involved in, IEA

Further genes annotated to more specific terms (7):
CD226, CD84, ENPP3, FER, NECTIN2, NR4A3, SPHK2

GO term: regulation of mast cell activation
Any process that modulates the frequency, rate, or extent of mast cell activation.
Identifier: GO:0033003
Parent terms: is a regulation of leukocyte activation
Regulates: regulates mast cell activation
Child terms with annotated genes: negative regulation of mast cell activation (3); positive regulation of mast cell activation (4)
